Organism: Homo sapiens
Source: Probes & Drugs

Targets (4):
- PDE4D (phosphodiesterase 4D): biochemical pActivity 5.4
- PDE4B (phosphodiesterase 4B): biochemical pActivity 6.96
- PDE4C (phosphodiesterase 4C): biochemical pActivity 5.4
- PDE4A (phosphodiesterase 4A): biochemical pActivity 6.46

Compound: PD183229
